microRNA set: DCUN1D1
Species: Homo sapiens
Database: miEAA, miRTarBase mature

microRNAs (17):
hsa-miR-1-3p hsa-miR-106b-5p hsa-miR-144-3p hsa-miR-16-1-3p hsa-miR-2053 hsa-miR-302a-5p hsa-miR-30a-5p hsa-miR-30b-5p hsa-miR-30c-5p hsa-miR-30d-5p hsa-miR-30e-5p hsa-miR-4690-3p hsa-miR-491-3p hsa-miR-5685 hsa-miR-569 hsa-miR-6835-3p hsa-miR-7852-3p
